Organism: Caenorhabditis elegans
Source: WormBase anatomy annotations

Genes expressed here (3):
- hcp-3 (Histone H3-like centromeric protein hcp-3): uncertain, WBPaper00005281
- hlh-1 (Myoblast determination protein 1 homolog): WBPaper00001358; WBPaper00002044
- pha-1 (F-box domain-containing protein;FTH domain-containing protein): WBPaper00002047

Structure: Cppapaa
Embryonic cell of pedigree Cppapaa.
Identifier: WBbt:0006148
Parent terms: is a body wall muscle cell from C lineage; is a embryonic cell; is a DLR muscle
